Alpha^+^ Thalassemia
Homo sapiens, Harmonizome dataset DisGeNET Gene-Disease Associations

Link: https://www.disgenet.org/browser/0/1/0/C1456873
Set type: disease
Association: gene-disease associations curated from genetic association studies
Measurement: genetic association by data aggregation from genome-wide association and other genetic association studies

Genes (86):
ACTB, ADCY9, AP5Z1, ARR3, ATAD1, ATR, ATRX, BCL11A, CASR, CD19, CD34, CD36, CD37, CEBPD, COL9A1, COL9A2, COL9A3, COMP, CR1, CXADR, DAP, DAXX, DOCK11, EPGN, EPO,
F3, FASTK, FCGRT, FTMT, G6PD, HAMP, HBA1, HBA2, HBB, HBG1, HBG2, HBQ1, HBS1L, HBZ, HFE, HMOX1, HP, KLF1, LMLN, LMNA, LUC7L, MSMB, MST1, MTHFR, MYB,
NPRL3, NR1I3, NSD1, OR10A4, PGD, PKD1, PMCH, PRKAR1A, PSMA5, RAG2, RASA1, RGS6, RNGTT, RUNX1, SCLT1, SCN8A, SEA, SLCO1B1, SMARCA2, SMARCA4, SPG7, TEK, TFRC, TGFBR3, TMPRSS13,
TP53, TRIM13, UGT1A1, UGT1A10, UGT1A4, UGT1A6, UGT1A7, UGT1A8, VCAM1, ZMPSTE24, ZNF410
